Organism: Escherichia coli K-12
Source: Gene Ontology annotations
Aspect: molecular function
Evidence codes: EXP inferred from experiment; IDA direct assay; IEA electronic annotation

Genes annotated directly (1):
- mhpC: enables, EXP PMID:15663941; IDA PMID:9315862; IEA

GO term: 2-hydroxy-6-oxonona-2,4-dienedioate hydrolase activity
Catalysis of the reaction: (2Z,4E)-2-hydroxy-6-oxonona-2,4-dienedioate + H2O = (2Z)-2-hydroxypenta-2,4-dienoate + H+ + succinate.
Identifier: GO:0018771
Synonyms: (2E,4Z)-2-hydroxy-6-oxona-2,4-dienedioate succinylhydrolase activity; 2-hydroxy-6-ketonona-2,4-dienedoic acid hydrolase activity
Parent terms: is a hydrolase activity, acting on carbon-carbon bonds, in ketonic substances
